Organism: Caenorhabditis elegans
Source: Gene Ontology annotations
Aspect: cellular component
Evidence codes: IBA biological aspect of ancestor; IEA electronic annotation

Genes annotated directly (1):
- lin-7 (Protein lin-7 homolog): located in, IEA

Genes annotated directly: is active in, IBA (12):
mgl-2 glr-1 glr-6 glr-5 glr-3 stg-1 casy-1 dlg-1 F35H10.10 nmr-2 glr-4 glr-2

GO term: postsynaptic density membrane
The membrane component of the postsynaptic density. This is the region of the postsynaptic membrane in which the population of neurotransmitter receptors involved in synaptic transmission are concentrated.
Identifier: GO:0098839
Parent terms: is a postsynaptic specialization membrane; part of postsynaptic density
